Organism: Mus musculus
Source: miEAA, miRPathDB GO Biological process mature

microRNAs (1):
- mmu-miR-16-5p

microRNA set: calmodulin dependent kinase signaling pathway
